Organism: Xenopus laevis
Source: Gene Ontology annotations
Aspect: molecular function
Evidence codes: IEA electronic annotation

Genes annotated directly (2):
- amd1.S: enables, IEA
- amd1.L: enables, IEA

GO term: adenosylmethionine decarboxylase activity
Catalysis of the reaction: S-adenosyl-L-methionine + H+ = S-adenosylmethioninamine + CO2.
Identifier: GO:0004014
Synonyms: adenosyl methionine decarboxylase activity
Parent terms: is a carboxy-lyase activity
